# Stromal vascular fraction cell, Adipose tissue

Organism: Homo sapiens
Source: CellMarker 2.0
Tissue: Adipose tissue
Condition: normal

Marker genes (1):
- CD34 (CD34 molecule): experiment (PMID 16322640)

Cell Ontology: CL:0000499
Papers: Immunophenotype of human adipose-derived cells: temporal changes in stromal-associated and stem cell-associated markers. Stem cells (Dayton, Ohio) 2005 (PMID 16322640)
